Organism: Mus musculus
Source: Alliance of Genome Resources disease annotations
Evidence codes: IEA electronic annotation

Associated genes (1):
- Col6a3 (collagen, type VI, alpha 3): implicated via orthology, IEA based on COL6A3 (Hsa)

Disease: Bethlem myopathy 1C
A Bethlem myopathy that has material basis in heterozygous, compound heterozygous, or homozygous mutation in the COL6A3 gene on chromosome 2q37.
Identifier: DOID:0061200
Synonyms: BTHLM1C
Parent terms: is a Bethlem myopathy; is a autosomal dominant disease; is a autosomal recessive disease
